GO term: FANCM-MHF complex
Species: Caenorhabditis elegans
Database: Gene Ontology annotations
Description: A protein complex contains the proteins FANCM and MHF, or their orthologs, plays an essential role in DNA remodeling, protects replication forks, and is conserved in eukaryotes.
Identifier: GO:0071821
Parent terms: is a nuclear protein-containing complex
Aspect: cellular component
Evidence codes: IBA biological aspect of ancestor; IEA electronic annotation

Genes annotated directly (2):
- Y48E1C.1 (Centromere protein S;Eukaryotic translation initiation factor 3 30 kDa subunit): part of, IEA; IBA
- F35H10.5 (Centromere protein X): part of, IBA
